PE(20:5(5Z,8Z,11Z,14Z,17Z)/24:1(15Z))
Homo sapiens, Harmonizome dataset HMDB Metabolites of Enzymes

Link: http://www.hmdb.ca/metabolites/HMDB09476
Set type: metabolite
Association: protein-metabolite associations by manual literature curation
Measurement: association by literature curation

Genes (42):
ABHD4, ATP10A, ATP10B, ATP10D, ATP11A, ATP11B, ATP11C, ATP8A1, ATP8A2, ATP8B1, ATP8B2, ATP8B3, ATP8B4, ATP9A, CEPT1, NAPEPLD, PEBP1, PEBP4, PEMT, PISD, PLA2G10, PLA2G12B, PLA2G1B, PLA2G2D, PLA2G2E,
PLA2G2F, PLA2G3, PLA2G4A, PLA2G4B, PLA2G5, PLA2G6, PLD1, PLD2, PLD3, PLD4, PLSCR1, PLSCR2, PLSCR3, PLSCR4, PLSCR5, PLTP, SELENOI
